Gene list: D2HGDH
Species: Homo sapiens
Database: Enrichr library BioPlex 2017
Set type: proteins that physically interact with the named protein or belong to its complex
Resource: http://bioplex.hms.harvard.edu/

Genes (10):
CD79B, DHRS4L2, GATC, P2RX2, RAB30, SDHB, SLAMF1, TRMT1, YBEY, ZNF462
